Sarcopenia
Homo sapiens, Rat Genome Database disease ontology annotations

Progressive decline in muscle mass due to aging which results in decreased functional capacity of muscles.

Identifier: DOID:9008824
Synonyms: Sarcopenias
Parent terms: is a muscular atrophy; is a Diseases of the Aged
Evidence codes: EXP inferred from experiment; IAGP association of genotype and phenotype; IEP expression pattern; ISO sequence orthology

Genes annotated directly (22):
- CEBPA (CCAAT enhancer binding protein alpha): ISO PMID:21982926
- CDKN1A (cyclin dependent kinase inhibitor 1A): treatment, ISO PMID:20022929
- PPARGC1A (PPARG coactivator 1 alpha): ISO PMID:16870628
- AK1 (adenylate kinase 1): ISO PMID:17611631
- FIS1 (fission, mitochondrial 1): ISO PMID:23220115
- SUPV3L1 (Suv3 like RNA helicase): EXP from CTD PMID:19145458
- EIF2B5 (eukaryotic translation initiation factor 2B subunit epsilon): ISO PMID:15187001
- IL6 (interleukin 6): IEP PMID:12919235
- ATP5F1A (ATP synthase F1 subunit alpha): ISO PMID:20850499
- BCL2 (BCL2 apoptosis regulator): ISO PMID:17029665
- FOXO4 (forkhead box O4): ISO PMID:16870627
- IGF1 (insulin like growth factor 1): IEP PMID:12919235
- BAX (BCL2 associated X, apoptosis regulator): ISO PMID:17029665
- EIF2S1 (eukaryotic translation initiation factor 2 subunit alpha): ISO PMID:15187001
- HFE (homeostatic iron regulator): IAGP PMID:30657865
- MFN2 (mitofusin 2): ISO PMID:23220115
- AR (androgen receptor): treatment, ISO PMID:17049844; ISO PMID:24177288
- CEBPB (CCAAT enhancer binding protein beta): IEP PMID:15687482
- AIFM1 (apoptosis inducing factor mitochondria associated 1): severity, ISO PMID:17029665
- CAV1 (caveolin 1): severity, IAGP PMID:24815842
- NFKBIA (NFKB inhibitor alpha): ISO PMID:15665035
- OPA1 (OPA1 mitochondrial dynamin like GTPase): ISO PMID:23220115
